# proteosome-associated autoinflammatory syndrome 3

Organism: Caenorhabditis elegans
Source: Alliance of Genome Resources disease annotations
Evidence codes: IEA electronic annotation

An autosomal recessive syndrome with onset in early infancy. Affected individuals present with nodular dermatitis, recurrent fever, myositis, panniculitis-induced lipodystrophy, lymphadenopathy, and dysregulation of the immune response, particularly associated with abnormal type I interferon-induced gene expression patterns. (OMIM)

Associated genes (1):
- pbs-7 (Proteasome subunit beta): implicated via orthology, IEA based on PSMB4 (Hsa)

Identifier: DOID:0060916
Synonyms: PRAAS3; proteosome-associated autoinflammatory syndrome 3, digenic; PSMB4-RELATED CONDITION
Parent terms: is a autosomal recessive disease; is a proteasome-associated autoinflammatory syndrome; is a digenic disease
